Disease: familial juvenile hyperuricemic nephropathy type 1
Species: Homo sapiens
Database: GenCC gene-disease validity submissions
Identifier: MONDO:0008073

Genes (1):
- UMOD (uromodulin): strong (autosomal dominant, Labcorp Genetics (formerly Invitae)) PMID:12629136 PMID:14569098; limited (unknown, Labcorp Genetics (formerly Invitae)) PMID:14570709 PMID:17010121; strong (autosomal dominant, PanelApp Australia)
